# Periventricular white matter hypodensities

Organism: Homo sapiens
Source: Human Phenotype Ontology gene annotations

Multiple areas of darker than expected signal on magnetic resonance imaging emanating from the cerebral white matter that surrounds the cerebral ventricles.

Genes with this phenotype in their diseases (1):
- FDXR (ferredoxin reductase): Optic atrophy-ataxia-peripheral neuropathy-global developmental delay syndrome (ORPHA:543470, occasional)

Identifier: HP:0012794
Synonyms: Periventricular cerebral white matter hypodensities
Parent terms: is a Hypointensity of cerebral white matter on MRI
